microRNA set: protein targeting (GO:0006605)
Species: Homo sapiens
Database: miEAA, GO Annotations indirect mature

microRNAs (458):
hsa-miR-6508-5p, hsa-miR-6747-3p, hsa-let-7i-5p, hsa-miR-218-5p, hsa-miR-1228-5p, hsa-miR-4644, hsa-miR-193b-5p, hsa-miR-4471, hsa-miR-4715-5p, hsa-miR-4456, hsa-miR-4457, hsa-miR-1257, hsa-miR-7847-3p, hsa-miR-4724-3p, hsa-miR-5707, hsa-miR-32-5p, hsa-miR-4711-3p, hsa-miR-1470, hsa-miR-4257, hsa-miR-3689a-3p, hsa-miR-4768-3p, hsa-miR-4505, hsa-miR-4533, hsa-miR-6785-5p, hsa-miR-4435,
hsa-miR-1200, hsa-miR-98-5p, hsa-miR-185-5p, hsa-miR-548f-5p, hsa-miR-939-5p, hsa-miR-485-5p, hsa-miR-5579-5p, hsa-miR-4781-3p, hsa-miR-5787, hsa-miR-6773-3p, hsa-miR-6737-3p, hsa-miR-3122, hsa-miR-298, hsa-miR-7-5p, hsa-miR-6720-5p, hsa-miR-6883-5p, hsa-miR-4668-5p, hsa-miR-762, hsa-miR-1303, hsa-miR-1827, hsa-miR-7160-5p, hsa-miR-3609, hsa-miR-30b-3p, hsa-miR-3689b-3p, hsa-miR-520c-5p,
hsa-miR-6746-5p, hsa-miR-497-5p, hsa-miR-4635, hsa-miR-15a-5p, hsa-miR-4294, hsa-miR-4469, hsa-miR-616-5p, hsa-miR-7843-3p, hsa-miR-888-3p, hsa-miR-1263, hsa-miR-6730-5p, hsa-miR-4703-3p, hsa-miR-4756-5p, hsa-miR-215-3p, hsa-miR-6825-5p, hsa-miR-5010-3p, hsa-miR-4318, hsa-miR-9-5p, hsa-miR-1283, hsa-miR-3160-3p, hsa-miR-93-5p, hsa-miR-6855-3p, hsa-miR-421, hsa-miR-4270, hsa-miR-6746-3p,
hsa-miR-658, hsa-miR-588, hsa-miR-3650, hsa-miR-3152-3p, hsa-miR-6892-5p, hsa-miR-1238-3p, hsa-miR-6500-3p, hsa-miR-139-3p, hsa-miR-214-3p, hsa-miR-3914, hsa-miR-5192, hsa-miR-4713-3p, hsa-miR-513b-5p, hsa-miR-1295b-5p, hsa-miR-1207-5p, hsa-miR-3200-3p, hsa-miR-7151-3p, hsa-miR-4494, hsa-miR-4698, hsa-miR-519b-5p, hsa-miR-3614-5p, hsa-miR-4279, hsa-miR-1229-3p, hsa-miR-615-3p, hsa-miR-3178,
hsa-miR-6727-3p, hsa-miR-193b-3p, hsa-miR-3202, hsa-miR-887-5p, hsa-miR-4739, hsa-miR-6732-3p, hsa-miR-1180-3p, hsa-miR-3158-3p, hsa-miR-6791-3p, hsa-miR-8071, hsa-miR-4716-5p, hsa-miR-761, hsa-miR-6165, hsa-miR-877-3p, hsa-miR-4786-3p, hsa-miR-411-5p, hsa-miR-125b-2-3p, hsa-miR-6499-3p, hsa-miR-6797-5p, hsa-miR-6871-5p, hsa-miR-4513, hsa-miR-6830-5p, hsa-miR-6788-5p, hsa-miR-383-3p, hsa-miR-939-3p,
hsa-miR-523-5p, hsa-miR-519d-3p, hsa-miR-7853-5p, hsa-miR-4645-5p, hsa-miR-1249-5p, hsa-miR-1468-3p, hsa-miR-512-5p, hsa-miR-518d-5p, hsa-miR-4470, hsa-miR-6760-3p, hsa-miR-370-3p, hsa-miR-4486, hsa-miR-6771-5p, hsa-miR-940, hsa-miR-3936, hsa-let-7b-5p, hsa-miR-6869-5p, hsa-miR-1225-3p, hsa-miR-519a-5p, hsa-miR-4484, hsa-miR-4763-3p, hsa-miR-1-3p, hsa-miR-3184-3p, hsa-miR-150-5p, hsa-miR-7977,
hsa-miR-3940-3p, hsa-miR-331-5p, hsa-miR-3689d, hsa-miR-4749-5p, hsa-miR-4427, hsa-miR-548m, hsa-miR-372-5p, hsa-miR-3187-3p, hsa-miR-4428, hsa-let-7a-5p, hsa-miR-377-3p, hsa-miR-3913-5p, hsa-miR-183-5p, hsa-miR-1912-3p, hsa-miR-513a-5p, hsa-miR-197-3p, hsa-miR-371a-5p, hsa-miR-3150b-3p, hsa-miR-6838-5p, hsa-miR-4777-5p, hsa-miR-518f-5p, hsa-miR-5582-5p, hsa-miR-335-5p, hsa-miR-106a-5p, hsa-miR-127-5p,
hsa-miR-377-5p, hsa-miR-660-3p, hsa-miR-6774-3p, hsa-miR-6780a-5p, hsa-miR-371b-5p, hsa-miR-1292-5p, hsa-miR-24-3p, hsa-miR-15b-5p, hsa-miR-6851-5p, hsa-miR-6512-3p, hsa-miR-4649-5p, hsa-miR-4705, hsa-miR-4478, hsa-miR-548c-3p, hsa-miR-182-3p, hsa-miR-1343-5p, hsa-miR-646, hsa-miR-4438, hsa-miR-198, hsa-miR-670-3p, hsa-miR-6880-5p, hsa-miR-3622a-5p, hsa-miR-486-5p, hsa-miR-513c-5p, hsa-miR-17-5p,
hsa-miR-330-3p, hsa-miR-4695-3p, hsa-miR-31-3p, hsa-miR-3672, hsa-miR-1251-3p, hsa-miR-27a-3p, hsa-miR-873-5p, hsa-miR-103a-3p, hsa-miR-561-3p, hsa-miR-6733-5p, hsa-miR-548s, hsa-miR-3144-5p, hsa-miR-30c-1-3p, hsa-miR-26b-5p, hsa-miR-2116-3p, hsa-miR-378a-5p, hsa-miR-8085, hsa-miR-139-5p, hsa-miR-3120-3p, hsa-miR-5189-3p, hsa-miR-3912-5p, hsa-miR-890, hsa-miR-4667-3p, hsa-miR-4707-5p, hsa-miR-4324,
hsa-miR-4537, hsa-miR-4673, hsa-miR-4650-5p, hsa-miR-4755-3p, hsa-miR-19b-3p, hsa-miR-1292-3p, hsa-miR-3135b, hsa-miR-4510, hsa-miR-603, hsa-miR-7157-3p, hsa-miR-6799-5p, hsa-miR-5008-3p, hsa-miR-4433a-3p, hsa-miR-744-5p, hsa-miR-26a-5p, hsa-miR-503-5p, hsa-miR-6806-5p, hsa-miR-7150, hsa-miR-150-3p, hsa-miR-105-5p, hsa-miR-4524a-5p, hsa-miR-4649-3p, hsa-miR-505-3p, hsa-miR-20a-5p, hsa-miR-204-3p,
hsa-miR-4693-5p, hsa-miR-1273h-5p, hsa-miR-5586-3p, hsa-miR-665, hsa-miR-6781-5p, hsa-miR-4441, hsa-miR-34b-3p, hsa-miR-4695-5p, hsa-miR-4524b-5p, hsa-miR-124-3p, hsa-miR-5590-3p, hsa-miR-6133, hsa-miR-8067, hsa-miR-101-3p, hsa-miR-3689c, hsa-let-7d-5p, hsa-miR-6873-5p, hsa-miR-92b-3p, hsa-miR-6763-5p, hsa-miR-6850-3p, hsa-miR-4636, hsa-miR-195-5p, hsa-miR-5681a, hsa-miR-564, hsa-miR-4463,
hsa-miR-19a-3p, hsa-miR-4498, hsa-miR-4446-3p, hsa-miR-4284, hsa-miR-6754-5p, hsa-miR-3618, hsa-miR-6893-5p, hsa-miR-873-3p, hsa-miR-606, hsa-let-7e-5p, hsa-miR-6829-3p, hsa-miR-92a-2-5p, hsa-miR-6827-3p, hsa-miR-324-3p, hsa-miR-526a-5p, hsa-miR-5197-3p, hsa-miR-374b-3p, hsa-miR-4311, hsa-miR-526b-5p, hsa-miR-583, hsa-miR-373-5p, hsa-miR-4771, hsa-miR-4694-5p, hsa-miR-202-3p, hsa-miR-450b-3p,
hsa-miR-550a-3p, hsa-miR-4499, hsa-miR-148a-5p, hsa-miR-652-5p, hsa-miR-4728-5p, hsa-miR-548p, hsa-miR-1276, hsa-miR-30c-2-3p, hsa-miR-5088-5p, hsa-miR-498-5p, hsa-miR-34a-5p, hsa-miR-6849-3p, hsa-miR-514b-5p, hsa-miR-20b-5p, hsa-miR-2861, hsa-miR-3929, hsa-miR-328-3p, hsa-miR-4524a-3p, hsa-miR-3922-5p, hsa-miR-4259, hsa-miR-4722-5p, hsa-miR-1321, hsa-miR-4520-3p, hsa-miR-340-3p, hsa-miR-424-5p,
hsa-miR-6509-5p, hsa-miR-6134, hsa-miR-4793-3p, hsa-miR-148b-3p, hsa-miR-4796-3p, hsa-miR-491-5p, hsa-miR-4706, hsa-miR-128-1-5p, hsa-miR-518e-5p, hsa-miR-769-3p, hsa-miR-3619-5p, hsa-let-7c-5p, hsa-miR-149-3p, hsa-miR-6729-5p, hsa-miR-4722-3p, hsa-miR-6840-3p, hsa-miR-3138, hsa-miR-4306, hsa-miR-25-3p, hsa-miR-765, hsa-miR-106b-5p, hsa-miR-6893-3p, hsa-miR-142-5p, hsa-miR-4282, hsa-miR-505-5p,
hsa-miR-922, hsa-miR-155-5p, hsa-miR-27b-5p, hsa-miR-5584-3p, hsa-miR-5001-5p, hsa-miR-140-3p, hsa-miR-21-5p, hsa-miR-4797-5p, hsa-miR-6884-5p, hsa-miR-6731-5p, hsa-miR-451b, hsa-miR-6760-5p, hsa-miR-519c-5p, hsa-miR-548x-5p, hsa-miR-4708-3p, hsa-miR-6127, hsa-miR-18a-3p, hsa-miR-4487, hsa-miR-6782-3p, hsa-miR-4646-5p, hsa-miR-8055, hsa-miR-483-5p, hsa-miR-187-5p, hsa-miR-520f-5p, hsa-miR-759,
hsa-miR-6808-5p, hsa-miR-4790-3p, hsa-miR-6832-5p, hsa-miR-3190-5p, hsa-miR-3175, hsa-miR-7974, hsa-miR-4693-3p, hsa-miR-3150a-3p, hsa-miR-526b-3p, hsa-miR-6513-5p, hsa-miR-4458, hsa-miR-661, hsa-let-7f-5p, hsa-miR-561-5p, hsa-miR-6086, hsa-miR-4492, hsa-miR-548ah-5p, hsa-miR-3664-3p, hsa-miR-8485, hsa-miR-1233-3p, hsa-miR-6129, hsa-miR-4784, hsa-miR-522-5p, hsa-miR-548aj-5p, hsa-miR-371a-3p,
hsa-miR-4753-5p, hsa-miR-2392, hsa-miR-548g-5p, hsa-miR-6779-5p, hsa-miR-4475, hsa-miR-92a-3p, hsa-miR-9500, hsa-miR-1976, hsa-miR-6075, hsa-miR-6516-5p, hsa-miR-6745, hsa-miR-3939, hsa-miR-4701-5p, hsa-miR-187-3p, hsa-miR-6864-3p, hsa-miR-4721, hsa-miR-510-5p, hsa-miR-4423-3p, hsa-miR-7112-5p, hsa-miR-194-5p, hsa-let-7g-5p, hsa-miR-3613-3p, hsa-miR-544b, hsa-miR-450a-1-3p, hsa-miR-3165,
hsa-miR-7113-5p, hsa-miR-508-5p, hsa-miR-3140-5p, hsa-miR-363-5p, hsa-miR-570-3p, hsa-miR-3153, hsa-miR-4252, hsa-miR-3116, hsa-miR-27b-3p, hsa-miR-7106-5p, hsa-miR-1282, hsa-miR-23b-3p, hsa-miR-4500, hsa-miR-16-5p, hsa-miR-711, hsa-miR-455-3p, hsa-miR-4687-3p, hsa-miR-488-3p, hsa-miR-532-3p, hsa-miR-8059, hsa-miR-6753-5p, hsa-miR-128-2-5p, hsa-miR-7703, hsa-miR-6739-5p, hsa-miR-4713-5p,
hsa-miR-548at-5p, hsa-miR-4736, hsa-miR-6130, hsa-miR-638, hsa-miR-892a, hsa-miR-558, hsa-miR-200c-5p, hsa-miR-766-3p
